# tRNA (uridine) methyltransferase activity

Organism: Mus musculus
Source: Gene Ontology annotations
Aspect: molecular function
Evidence codes: IBA biological aspect of ancestor; IEA electronic annotation; IMP mutant phenotype; ISO sequence orthology; ISS sequence or structural similarity

Catalysis of the transfer of a methyl group from a donor to a uracil residue in a tRNA molecule.

Genes annotated directly (2):
- Alkbh8 (alkB homolog 8, tRNA methyltransferase): enables, IMP PMID:20123966; ISS; IEA; ISO
- Trmt44 (tRNA methyltransferase 44): enables, IBA

Further genes annotated to more specific terms (3):
- Trmt2a (TRM2 tRNA methyltransferase 2A)
- Trmt2b (TRM2 tRNA methyltransferase 2B)
- Trmt9b (tRNA methyltransferase 9B)

Identifier: GO:0016300
Synonyms: tRNA (uracil) methyltransferase activity
Parent terms: is a tRNA methyltransferase activity
Child terms with annotated genes: tRNA (uracil(54)-C5)-methyltransferase activity, S-adenosyl methionine-dependent (2); tRNA (5-carboxymethyluridine(34)-5-O)-methyltransferase activity (2); tRNA(Ser) (uridine(44)-2'-O-ribose)-methyltransferase activity (1)
